Organism: Homo sapiens
Source: Enrichr library Cancer Cell Line Encyclopedia
Set type: genes highly expressed in a cancer cell line relative to other lines
Resource: https://portals.broadinstitute.org/ccle/home

Genes (225):
SEPTIN1, ACAP1, ACSL6, ADAMTS10, ADGRE2, ADGRF3, AMPD3, AOC1, ASPRV1, ATRNL1, AURKC, BAHCC1, BCORL1, BHLHE23, BPESC1, BRME1, BRPF1, BTN1A1, C1QTNF4, C9orf43, CARMIL2, CASC15, CCDC136, CCDC171, CCR7,
CD244, CD247, CD3D, CD3E, CD3G, CD52, CD6, CD7, CD79A, CD93, CD96, CDH4, CHST12, CLDN5, CMA1, COL2A1, COX8C, CPB2, CPXM1, CSF1, CSNK1G1, CST7, CTSG, CTSW, CXorf65,
DCLRE1A, DNMT3B, DRAXIN, EMID1, EOMES, ERG, FAM110D, FAM124B, FAM30A, FGD3, FLT1, FYB1, GBP5, GCSAML, GFI1B, GIMAP1, GIMAP6, GIMAP7, GLP1R, GLYATL2, GPA33, GPR146, GRAP2, GRK3, GUSBP11,
GVINP1, GZMA, HEMGN, HESX1, HOXA11, HOXA11-AS, HOXA13, HOXA6, HPGDS, IGLL1, IGLL3P, IKZF2, IL18R1, IL18RAP, IL26, ILDR2, IRGM, IRX5, ITGAD, ITK, ITM2A, ITPK1-AS1, KCNAB2, KIAA0087, KRT1,
LAIR2, LAMP5, LATS1, LAX1, LCK, LCP2, LINC00290, LINC00427, LOC100129726, LOC100190938, LOC100329135, LOC100505797, LOC100505930, LOC100506289, LOC100506373, LOC100506425, LOC100506816, LOC100507106, LOC116437, LOC390940, LOC404266, LOC439949, LOC440131, LOC641467, LOC643733,
LOC646576, LOC729296, LRRC70, LYL1, MAPK14, MDN1, MED12L, MMRN1, MROCKI, MYH3, MYLK2, MYO1G, MYOM2, NCKAP1L, NCR3, NDST3, NETO1, NFE2, NKG7, NPAS4, NRROS, NRXN2, NTNG2, NUCB2, NYNRIN,
OGN, P2RX1, PARVG, PAX2, PCYT1B, PDE6G, PECAM1, PHACTR3, PMCHL2, POLR2A, PRDM16, PRF1, PRKCQ, PROCA1, PRR5L, PTGDR2, PTH2, PTPRC, PTPRD, RAP1GAP2, RGL4, RGS18, RHEX, RNASEH2B, RNF168,
RPGR, SACM1L, SCYL3, SELL, SH2D1A, SHANK3, SIT1, SLA, SLA2, SLC25A53, SLC43A2, SLC6A13, SMARCAL1, SMG6, SMIM24, SPINK2, SPNS3, STARD9, SVOPL, TESPA1, TGM5, THEMIS, TMEM217, TNFSF4, TRAC,
TRAF3IP3, TRAJ41, TRAT1, TRAV23DV6, TRBC2, TRDC, TREH, TSC22D3, TSPAN32, TSPAN7, TTC28, TXK, UBASH3A, UMODL1, VPREB1, XK, ZAP70, ZMYM6, ZNF22-AS1, ZNF295-AS1, ZNF660, ZNF683, ZNF709, ZNF793, ZNRF1

Set: LOUCY HAEMATOPOIETIC AND LYMPHOID TISSUE
